# GW805758X

Organism: Homo sapiens
Source: DSigDB
Evidence: kinase inhibitor profiling, GSK panel

Targets (2):
- HIPK1 (homeodomain interacting protein kinase 1): 12.16% of control activity at 1uM
- KIT (KIT proto-oncogene, receptor tyrosine kinase): 4.51% of control activity at 1uM
